phospholipids degradation
Saccharomyces cerevisiae, YeastCyc, ConsensusPathDB

Genes (2):
- PLC1 (phosphatidylinositol phospholipase C)
- SPO14 (phospholipase D)
